Organism: Homo sapiens
Source: Harmonizome dataset HMDB Metabolites of Enzymes
Set type: metabolite
Association: protein-metabolite associations by manual literature curation
Measurement: association by literature curation

Genes (42):
ABHD4, ATP10A, ATP10B, ATP10D, ATP11A, ATP11B, ATP11C, ATP8A1, ATP8A2, ATP8B1, ATP8B2, ATP8B3, ATP8B4, ATP9A, CEPT1, NAPEPLD, PEBP1, PEBP4, PEMT, PISD, PLA2G10, PLA2G12B, PLA2G1B, PLA2G2D, PLA2G2E,
PLA2G2F, PLA2G3, PLA2G4A, PLA2G4B, PLA2G5, PLA2G6, PLD1, PLD2, PLD3, PLD4, PLSCR1, PLSCR2, PLSCR3, PLSCR4, PLSCR5, PLTP, SELENOI

Set: PE(16:0/14:0)
Link: http://www.hmdb.ca/metabolites/HMDB08920
